# RNF2_K562_hg19_1 (part 1 of 2)

Organism: Homo sapiens
Source: Harmonizome dataset ENCODE Transcription Factor Binding Site Profiles
Set type: transcription factor binding site profile
Association: gene-transcription factor binding site profile associations by binding of transcription factor near transcription start site of gene in cell line
Measurement: transcription factor DNA-binding by ChIP-seq

Genes (4119):
IL31RA, LDHAL6B, PPP1R14C, ATP6V1C2, PITX1, ZNF646, ARID3B, POLR3G, LAPTM4B, RAMP1, FBXO31, SANBR, GOLIM4, DMGDH, RAB31, GAB3, MNS1, TSPAN12, GPR137C, MYADM, ZDHHC1, LOC284080, MAP1LC3B, OAS3, SH3RF1,
HYI, RNF32-DT, LCORL, CHMP3, MARCKS, DONSON, DLAT, MIR424, FAH, NOP14, HNRNPLL, CACNG4, IRAG1-AS1, IL4I1, ZNF595, CYFIP1, SLC18A2, C3orf22, ASNSD1, DNM1, LIMD1, PPP4R4, HILPDA, LINC01548, PRKX,
TMEM233, TMEFF1, FAM107B, ASCC3, PC, TSPAN4, LHFPL2, HM13, PLA2G5, LEMD1, MCM4, UVSSA, FKBP15, EDN1, POLR2K, TUBA1A, FBXO27, ING2, CYTH3, SMIM13, SYNJ2, C22orf39, BEND3, CLASP2, CENPN,
PSD4, MESP2, KCNK12, CPQ, IGIP, CD72, EBPL, GEMIN5, MTERF3, ANXA11, CTTNBP2, ZNF837, TXNDC5, C7orf33, AHNAK, TAL1, TSEN54, MAFB, ANGEL2, SNX31, SCAF4, MCM3AP, RHOC, CCDC18, ANP32B,
SLC38A8, C12orf75, CTSF, PLAGL1, TMEM38A, CDKN2D, LRP4, KEAP1, FBXW4P1, RNF32, FRY, EBAG9, DICER1, PHTF1, SAA4, PRKAR2B, ZBTB1, HBQ1, PLPP1, SNORA17A, MCUR1, PRCP, RGS9, BRWD1-AS1, SNORA57,
ESRP1, CHST2, MAT2B, MPC1, C2orf72, CD109, LGR4, CEBPG, SLC1A4, KCTD19, IDUA, CREBBP, GAGE10, PBLD, GMDS, BTBD19, SNRPC, TRMT11, PEX3, PABPN1, HMGA1, TEX14, SPATA7, SPRED1, GPR3,
IL9R, PPP2CA, PCBP1-AS1, JAG1, HPS3, CHSY1, ZNF503-AS1, WT1-AS, SOX21, FBN3, VPS11, TGFBR1, GALNT4, NPAT, ARRB1, ZBTB48, PDGFA, JAZF1, VPS8, BMP1, STAM, SLC4A11, ADAT2, DNAH14, MACF1,
SETD3, ATPSCKMT, TCEAL1, AKAP7, RIPOR1, PPP1R7, PPP6R1, PTPN21, PLXNA2, QKI, HDAC9, LOC100507217, MIR1286, ECE2, RNASET2, SDC2, SLC25A33, APLP1, FLT4, SLC25A38, BMP2K, ARPC5L, SETD2, BCAP31, CDKN1B,
HIGD1A, IFT81, UFD1, CCDC148, EXOC8, EOGT, ZNF692, FSCN1, MATN3, DCN, RAP1A, NR6A1, EGLN3, KDM7A, CBR3, PTH2, TSPAN9, PREX2, THAP5, FERMT3, NDUFV2, LRATD2, ST8SIA6, TTYH2, BCAT2,
SDF4, KHDRBS1, CEBPA, TRIM37, CCNK, NAPRT, RANBP3, RCOR1, LIMS1, PTPN23, ZNF526, MYO5C, CCDC78, PAFAH1B2, CFAP298, PAIP1, CCT6A, TRPC3, HAS3, INPPL1, SNAI1, ARPP19, ACSBG1, TFAMP1, RIOX1,
NEXN, BUB1, GGA2, TMEM266, TXNL4A, SPATA33, TMEFF2, MIR130B, STXBP5L, ZSWIM6, AGBL5, GMPS, FTL, SNRNP25, NEK7, DACT1, XXYLT1, LEMD3, GRM8, LOC648691, MOCOS, ARHGEF3, USP47, PIM2, APPL1,
PGM2, PTPRM, SLC7A3, SLC22A4, MIR301B, DPYSL5, ILDR2, TRPM6, GRIK1, ZCCHC3, TAF7, TADA2B, GPR153, SKOR1, ZBTB10, RPP25, UBE2L6, SH2D7, GLB1, C1QL1, STK39, ACVR2B, RPL7, CYBRD1, PRXL2A,
CEP68, CD59, CRY1, ATG12, FAXC, STK17B, AK2, TAF6, ATP11A, MIR411, IPO9, MAB21L1, ARID1A, E2F2, PFKFB4, DLG1, ZNF276, SLC39A8, LOC155060, KCNN3, GTSF1L, ABCA5, SGSM1, FER, LCLAT1,
REEP6, PLEKHJ1, FRK, RBM43, HNRNPR, YARS1, CASP2, AGK, LRRIQ4, BRS3, HSPG2, MGC16275, HIPK2, ZBTB40, TSLIG3A, SON, HCFC1, SLC35A1, CERS6, CILK1, MAD2L1BP, ZNF681, GPR63, NR3C1, CHST3,
SLC19A2, TMEM154, CCDC71L, FOXN2, NEU1, CCND1, MIR199B, BCR, PGPEP1, TRABD2A, C9orf50, SMAD9, SCML2, P2RX6P, RGN, NOTUM, SFN, KATNA1, ZNF670-ZNF695, UCK2, HOXD12, DAO, CSAD, RAB29, KCTD13,
FLT3, NPL, GPRC5A, PRRT2, FBRSL1, CXCL11, NDFIP2, MAN1C1, MDK, SLEAR, MYO6, MALAT1, ETNPPL, ATP7A, PKNOX1, NIBAN1, PPM1N, LAPTM4A, ARHGEF40, LMOD1, MYBL2, NEAT1, MYH11, PGAP1, CFAP70,
VIM, MIS18BP1, UNK, HAUS5, SMCHD1, RASGEF1C, KLF6, TM4SF19-DYNLT2B, WDR74, MRNIP, ACY3, FASN, MAN1A1, WASF1, HES1, SLC5A6, CNNM2, KLHL7, CSTF3, STAT3, LPIN1, MIMS2, AVEN, CCSER2, ZNF653,
ATG10, TNFRSF11A, LDLRAD1, ASB14, TIGD2, GAS6, PDLIM3, CNOT9, PXYLP1, CREB3L4, DTD2, FBH1, PELI3, LOC100287846, WIPF1, TBXAS1, MORF4L2, CIAO2A, NUP35, TMEM59L, SMAD3, CLIP2, SMARCD3, ARMCX5-GPRASP2, TMEM263,
NOG, MAN2A1, GSC2, MRPS33, JAM3, MXD4, BIK, PRKCG, ZBTB14, OSBPL6, CMPK2, CAPN5, TIMELESS, MARK1, POLE4, TSSK2, ZBTB7A, ZDHHC11, KLHL23, MAP7D2, SOD2, CRNDE, DLX1, MIR29B1, TMED1,
PRR19, PLK3, RRP8, ARFGEF3, SMIM12, ING3, NEO1, MRTFB, UQCC3, LRBA, RRS1, RNF144B, NUGGC, CXCR4, OR1J1, ABRAXAS1, PPP2R1B, BHLHE23, DLEU2, RAB30, ZSCAN29, RGCC, ANTXR2, LAMC1, MINDY2,
MT1X, LOC643923, EIF5B, TOP3B, FNDC4, SLC9A5, ITGB4, SIX1, RNF44, MYLIP, NAALAD2, ONECUT3, C1QTNF2, VPS26A, ZC3H12C, MAPK1, MPDU1, MIR4710, MKLN1, PIGC, MCRIP2, TMEM116, NT5C3A, NPW, METTL1,
PDE7A, FTCDNL1, ARHGEF10, PIK3CD, MKRN3, CDC27, TEDC1, CCNO, LRRC20, PCBD2, STK31, RAB43, SEC22B, RAB3IP, ANAPC11, ERN1, TAB3, NXPH3, VRK3, MAPK8IP3, LINC00466, ALLC, FOXG1, UNC5B, MIR548F1,
GHSR, PYCR1, SLC25A29, UTP11, CKB, MGST3, CLSPN, FRG1BP, CHST6, RBM12B, TMPO, EFHC1, IL10, WFDC12, ABHD14A-ACY1, ZCCHC14, AHCTF1, JMY, SLC26A5, CDT1, WWC2-AS2, SOX12, ROCK1, FAM167A, VASH1,
TTLL7, LEF1, MEPCE, TMEM255B, RNF8, MIR449C, MVB12B, ITPRIPL2, DCAF4, HRAS, KLHL2, UCP2, FHL2, PTPRU, ARF1, SSR4P1, MGAT4A, BCL11A, YPEL2, SPR, ARMCX5, FKBP5, BTG3, FOXB1, ERMARD,
ADCY5, PTTG1IP, ZNF616, RFX6, HOMER3, ZCCHC7, PA2G4, COL18A1, GJA3, PDLIM7, SYTL2, FOXH1, UBASH3A, RAB14, SEPTIN3, POLR2I, GMPR, TAF4B, SYTL1, GPR176, PASK, SAP30L, ZNF250, GPAT4, NIPAL3,
GLS2, SOX13, ANXA4, ST6GALNAC6, VCAN, ACTR3B, ATP5MC3, KCNQ1OT1, CSNK1A1L, EGLN1, CNOT1, CTSC, CDKN1A, SMIM14, RUSC1-AS1, ACHE, LOC154449, MESTIT1, H2BC15, MIR3618, PTPRVP, ABCD1, PHETA1, CDON, PTH2R,
GPT2, PLEKHG7, KLLN, ITPR2, SPSB1, CLDN5, ZBTB21, RNF170, MIR574, SLC16A1, SERTAD2, TASOR, IRF1, USP36, PIGQ, KHSRP, CA8, FOSL2, PTP4A2, GSR, FAM47E, NMU, TBC1D16, SPO11, PARP12,
SNX16, PLEKHH2, TNK2, NFATC4, SUPT3H, IMPA2, LYSMD2, NELFA, HNRNPF, PPM1L, UTP18, CNPY4, SNX30, FBXW2, FABP3, OSGIN2, IRF2BP2, F3, LOC100507346, SHROOM3, MBOAT2, PRRC2C, PMVK, TMEM259, AGPS,
KLF13, FOXO3, ABCA7, ANKRD42, ZNF740, EFR3B, PTER, RIOK3, DNAH12, ROR2, FIG4, FLJ44511, UMODL1, FOXE1, SRGAP3, C1orf21, ST3GAL1, LIN28B, TMEM51-AS1, SESN3, PPIA, TAS2R42, IRF8, DAP, ZNF22,
INSRR, LINC01011, LOC100130691, TMEM45A, LOC100130880, PXDC1, CDK10, EEF1A2, SERAC1, CAMSAP1, ATP8A2, B3GNT3, ROCK1P1, CADM4, SLC17A7, SNORD74, ANKRD9, ZNF697, KIR3DX1, NCKAP1, ENO1-AS1, C17orf75, RCCD1, DBP, C9orf163,
TUBB6, ARRDC1, NHSL1-AS1, STUM, CYP2R1, DUSP1, CSNK1G2, PNISR, RHCG, UBR4, EMC2, OSTC, TEX56P, DUSP26, FXYD5, SEPTIN6, SOCS2, RBM14, METRNL, SH3BGRL2, PCSK4, SP5, SCMH1, NAMPT, DDX52,
KCNC4, PPP1R3E, SNORD42A, LONP1, C14orf39, SRSF7, VEGFA, OR5C1, TMEM106B, TTLL6, PIGZ, DNAAF9, SMIM10L2A, ESS2, CFAP97D1, GADD45B, RAP1B, SAC3D1, CDKN1C, NDC80, PIGF, KIF25, HMGB3, TNFRSF10B, TBCB,
ICA1, MEMO1, TCEAL7, TNFRSF10A-DT, IL17RA, PCCB, GTF2E2, MIR4449, MAN1A2, OARD1, NPPA-AS1, ABCB9, TRIO, FMNL3, ARSB, NRARP, CXADR, SNRK, CAMK1D, RAVER2, ST3GAL5, METTL13, IKBKB, TRIM8, ARHGAP5-AS1,
ITGB8, MMP17, PCDH9, RIIAD1, PRAM1, OGFOD2, ADGRG7, HMGA1P7, IRF5, STRIP2, TMEM200B, OPHN1, METTL4, GAA, OGDHL, POLR2L, MIR4659A, ADAM9, SNX24, C1orf50, ZNF22-AS1, EVI5L, HIRIP3, PTPRN, PTDSS2,
KIAA1958, PSMA5, FZD1, C9orf40, LOC344967, IRX5, C1QTNF1, LOC100288842, GDF2, REL, ERICH5, SLC35D1, RNF149, CR2, CTHRC1, TPRG1L, METTL5, MST1P2, OPRD1, SYCP1, TRIM59, CLDN25, LINC02381, RPL26L1, FAT1,
BAMBI, MEX3D, LOC100506746, PERM1, OTULIN, ARMC5, ACAT1, COX5A, AMOTL1, LAP3, SMAD7, POU2F2, MIR182, TNFAIP3, PHOSPHO2, AGGF1, PRSS3, MIR196B, PSMG4, ST7, TXN, GPSM2, DCUN1D5, PIP4P2, KBTBD11,
TMEM273, PSMG1, FCAR, UPP1, NUP85, TBX15, GDPD1, FBXL6, PTGS2, ZFYVE9, YES1, GORASP1, MCAM, HCG18, OTX2, SNCAIP, MICOS10-NBL1, FKBP1B, MIR4323, PLCG1, SKP2, SPHK1, FUCA1, GPR12, DNAJC2,
HPF1, LZTR1, SLC25A25, RRAGA, HES6, FBXL2, NR1D2, MGAT2, RNF103, MERTK, MYT1, DYRK3, CNR1, ADAMTS14, DMAC2L, LINC01600, LITAF, AFG3L1P, GLCE, DNAJB14, BRD9, PAXX, TEDC2, ITM2B, CDC7,
ZYX, SBK1, DUSP19, AOX2P, TMEM38B, GPNMB, ANKRD55, SNORA6, SKI, COCH, SIRPA, KCNJ6, SESTD1, PHF20, SEPTIN5, SLC9B2, MSRB3, CCDC66, DNMT3A, MIR3615, HADH, SLC67A2, DDX46, PROCR, HEG1,
ERBB3, SPAG1, PPFIBP2, ERO1A, RHPN1-AS1, FOXP3, KCTD15, FAM120A2P, SRPK2, ZNF775, PLIN2, MACROH2A1, CENPP, TEKT1, POLR2H, ALG2, SLAIN1, PRIM2, TENT5B, B3GALT6, SLC25A13, CBFA2T3, HCG11, GABARAPL1, P2RY1,
PPP6C, DENND1B, LRFN5, YTHDF3, ZNF295-AS1, HEXA, L3MBTL1, TMEM25, PLAC8, FBXO17, TOMM20, TMSB10, FYN, CLMN, SPG7, SPG11, ZNF485, KIF2A, SLC16A10, VPS9D1, GNAI3, MEGF6, KLHDC10, CDR2L, NR4A2,
POU3F2, SLC2A1, EGFLAM, ZMYND8, CPNE2, LHX4, PRPH, PHOSPHO2-KLHL23, EPHB6, ATL3, TP53INP1, SEC22C, DEUP1, RIN3, MIR760, AFDN-DT, MYRF, DDB2, RAPGEF4, BAHD1, KIAA1143, ELF4, SGPL1, TSC1, MELTF,
SNTB2, ZNF503-AS2, TRIM44, ANKH, PRXL2C, BRPF3, RBM15, TLCD5, S100A10, BEND2, PIGY, LHX1, RPSA, PIM1, LBX2, AWAT1, ADGRA2, C15orf61, CD6, LOC727710, HDDC3, SMAD5, ZFTA, DKK3, CDKN2C,
SPDYC, LOC285740, COL6A2, NANOG, ELP2, MIR4666A, ALDH1L2, CRY2, LINC00327, PGRMC1, LRFN4, SPOP, KLF4, HCN2, ZNF780A, ZNF800, ENO1, EIF4A2, PLS1, PPP2R2C, TUBB2A, ITPKC, BET1, H2AC15, RANBP3L,
IL15RA, PHC3, NT5C2, JAKMIP1, SPEN-AS1, KANK1, TNFSF9, LMAN2, LETM2, NOCT, FAM171A2, HLA-L, ADA, NUDT4B, SDC1, FABP5P3, CIBAR1, KIF27, TMEM171, MIR3193, NINJ1, MYL12B, LINC00526, ZNF521, SLBP,
RASGEF1A, ADI1, MIR3621, BMI1, FAM3C, FAM114A1, DLK2, PREX1, BFAR, ME1, CREM, LACTB2, WDR41, MAML3, MAK, NCDN, PAX5, PELI2, OR2T1, LARS1, SLC25A45, AHSA2P, DIP2A, CACFD1, MBTD1,
TMSB15B, IGF2BP1, MAST4, GPM6B, EED, RAC3, BCRP2, PDCD5, RBMS1, ATAD2, PPP3CB, DNAJC9-AS1, TDRKH, JADE1, SNORD60, AIFM1, ZNF367, TBC1D1, LHX5, HCG25, TGFA, PPP2R5C, FRMD6-AS1, ZCCHC2, STING1,
FGD1, ERBIN, ZNF362, BMAL1, PUSL1, GPR108, HSF4, CORO2A, HOMEZ, MIR9-1, TRPM7, PLEKHH1, SNORD26, WWC2, SLC6A4, DNAJC25, ZNF524, MIR4519, ASIC4, CBR4, PAX6-AS1, SLX9, NEDD1, RNFT1, RCC2,
MIR4659B, TINF2, CA13, UBL7, ATP7B, FOXRED2, AJUBA, TBX19, RSBN1, EIF2B3, HNRNPUL2, SLC16A6, RS1, DCAF17, DYNLT1, SH2B2, LOC100630918, IL17RB, GLUL, ZNF598, SEPTIN8, GDF9, ELN, MFSD2B, FNDC5,
MTUS1, THOC1, SLC5A3, DNAJC1, CD276, MAT1A, TMEM176A, PIAS1, RNF130, INSIG1, ALG11, CYP26A1, COPS5, CABLES1, SYNE2, PPFIBP1, CDC20, MYC, NIN, ARHGEF7, NECAB1, ACOX1, PLXDC2, FLVCR2, DOCK8,
ZSCAN2, OLIG1, COQ4, TNFRSF10A, CCDC134, FUBP3, APOLD1, SEPTIN11, RPL15, CERCAM, RPUSD3, NCR3LG1, RASAL2, DHRS7, RASL12, ZNF778, ASPNAT, TOB1, SSNA1, SELENOP, OSR2, POC1B, NGFR, TFPI2, RPS8,
ANXA6, ZNF497, TNFRSF10D, DCAF16, CBX3P2, RALB, MIR4790, LGI3, BOK, PLA2G4E, SCARA3, PDXK, PDK4, GPRC5B, ACAP3, SLC12A9, NAV1, VDR, WNT8B, SERINC5, PCSK9, NFE2L2, NEDD4, CCNJL, BRME1,
LPCAT4, SYTL3, LRRC8A, MIR193B, ALDH3A2, MFSD2A, SLC1A5, TMEM106C, MIR4783, B3GALT4, HOOK3, ANKLE1, YTHDF1, HS3ST3B1, HTATIP2, MAPRE2, RAP1GAP, NAIF1, ZNF219, VRK2, UBE2E1, PCBD1, AGPAT3, FBXO40, ZNF703,
ADGRV1, ZC3H8, TADA1, PFKFB1, AGPAT5, HACD1, SMC5, PHACTR2, STARD5, PPP1R21, ZBTB33, MYO5A, AKAP5, IL5RA, DUSP16, MSL2, ZNF252P-AS1, PPP2R5A, EPS15, UBE2D4, L3HYPDH, UQCC2, ATP1A1-AS1, UPF3A, CCDC175,
DEPDC1B, ARHGEF26-AS1, KNDC1, NEK6, RALA, LRRFIP2, MCM3AP-AS1, PIGA, SERPINB9, CACNB4, TMEM167B, DYRK1A, PHF13, UQCRQ, ITSN1, PLCD3, CNNM3, SERTAD4, REV3L, MAGED2, G6PD, METAP1D, COL6A4P1, RAB6D, SPRY2,
DLL4, MRPS35, SUGP2, DEPDC7, ISOC1, DHX40, DHX9, EIF5A2, AKR1A1, PNPLA7, INTS6, ABCA17P, ARHGEF26, ADAMTS3, SHISAL2B, SLC31A2, ZNF275, TBCC, TUBB3, PTGER2, ZNF75A, TCF12, SLC7A5, DCAF10, DGCR8,
H4C11, AVPR2, FZD4, KIF1B, CEP55, RTKN2, U2AF1, PTK2, POPDC3, REST, RAD51AP2, RHBDL3, BAZ2B, TLL2, TMEM109, EPAS1, PRKAR1A, LARS2, PALM3, HEBP2, KLC3, ATP1B1, CA4, MIR1306, CRISPLD2,
ATF5, KIAA0513, ASPSCR1, RNF24, GGTA1P, DMRTB1, ZNF74, IDS, HNRNPL, TFB2M, HSPD1, MIR4646, MSI1, TMEM160, ABAT, ARMH4, TIGAR, TUG1, CCSAP, ZCCHC24, PGP, POLG, DUSP28, MIR648, FYTTD1,
HOMER1, APLN, LONRF2, KIF23, HCAR3, TGIF2, C16orf96, INSR, ADAM15, B2M, RNF141, CDC20B, NSMF, C10orf53, FYCO1, SNORA26, STOM, DDX39A, VPREB1, HOXB2, PHLDB1, MIR1203, PEDS1, CHD9, NDUFS5,
SNHG7, PLAAT3, KYAT1, NSD3, ADGRL1, FHOD3, PFKP, NUP155, FAM81A, PLA2G1B, TBCD, DRC9, ALDH1B1, GNAO1, MCUB, HAP1, GNG5, RTF1, SLC2A8, PCID2, GSE1, DUSP10, DNAJC25-GNG10, CSTF2T, GNA13,
NUMBL, MIR4757, GLTPD2, DYNLL1, ANKRD16, C21orf58, RNASE4, RUNX1, NEK3, SRSF9, MOXD1, JAM2, AGBL3, PAFAH1B3, FBXO5, SETD1A, DGCR2, SHB, IL18RAP, BTG2, PEDS1-UBE2V1, DNAH3, PIF1, INKA2, CYP27A1,
GALNT12, DXO, UBE4A, FAM78A, RTL10, KIAA1549, EHD1, MYBL1, TSPAN13, SAMHD1, FBXO22, NFXL1, DHX29, SYT10, DNAJB9, LINGO1, HTR1D, ODC1, ZNF41, MIR449B, OXR1, CITED2, PTEN, RAD51C, SLC17A8,
TMED4, SLC22A5, SMAD2, UBQLN2, EDEM1, ADD2, ASAP3, ICAM1, TAOK2, PTTG2, HNRNPUL1, CLCC1, MIR3665, SNORD54, TLNRD1, UBASH3B, FAM217A, NSD2, LCN12, CETN1, INPP5E, TTC3, FGFR2, ADCYAP1, TRIM45,
RNF182, SLC22A23, ANKRD13A, LUC7L2, HPGD, TMEM178A, PRKRA, TWSG1, CSF1, MEIS2, RPL36AL, NOTCH2NLA, RP9P, HOXB9, RPL38, SSH1, FAF1, RBPJ, RPL22, TMUB1, USP18, GPBP1, TPTEP1, EPB41, SCN1B,
CHCHD4, NSL1, MICAL3, H4C9, RTN4RL1, SIN3A, SH3BP2, HNRNPUL2-BSCL2, KAT2B, ANGPTL1, LTBP1, SLC7A5P2, IL6ST, FBXO30, XPO1, GLT1D1, TRAPPC12, PPFIA1, TTC33, ZNF395, WDCP, PRRT4, SETD6, MEGF9, SUCO,
MLF1, KREMEN2, ADCK1, MIR3648-1, EPHX2, ENOPH1, SLC30A3, GLT8D2, DLEU1, CNNM4, NECAB3, RCL1, TBC1D13, CNST, ZBTB25, KCTD12, LOC100129550, NMT2, COXFA4L2, CNOT4, MBLAC2, RABL6, PALS2, TRPC4AP, WDR36,
STX11, NMI, ZNF37BP, PIGT, ASH2L, HLTF, UBE2Q2, NPTX1, ATP6V0E2, CPNE5, SH3KBP1, DENND5B, PIWIL3, RELN, MIR3154, LOC285484, PDK1, KCNH3, RELL1, ANKRD10, LBR, BHMT, P4HA1, PGPEP1L, CDC42BPA,
DYNC2H1, TOR4A, RFLNA, NMNAT3, ZNF580, SLC2A2, SLC10A4, TDRD7, TNRC18, DPP7, E2F5, RUBCN, LRRC8D, TMEM50B, NOS1AP, FIZ1, BAG1, ETV4, NKX2-5, EID1, MLXIPL, CDK15, RASSF2, RFC1, NHERF1,
SMPD2, LNPK, ALDH1A2, ZFHX3, CCDC43, GRK3, BEST3, ZNF783, HIVEP3, IRF4, KMT5B, CACNA1G, ACIN1, LINC00475, AMZ2P1, TEKT3, THAP7-AS1, SGK3, EGFEM1P, CAD, RFTN1, VSNL1, BACE1, NSUN7, ACY1,
PRDX6, SNORA61, SAA3P, LOC284023, ULK4, SENP8, MIR1282, C11orf71, DUSP3, HNRNPA3, FOXF1, RAET1L, PHF21B, ARID5B, MIR4310, CFAP74, FNBP1L, KCTD6, MIR379, LPCAT1, SOWAHB, COQ8B, GRK5, FAM222A, CDS1,
TMEM187, H3C10, TMEM43, TMEM250, THAP9, SERPINE2, ASPA, FAM161A, AHI1, KIAA1328, ENPP1, KLF7, SETD5, CYB561A3, TM7SF3, CCDC28B, TMEM219, TMIE, HSDL2, TMEM242, NEUROG2, ZNF281, PRPF38B, ANKRD62P1-PARP4P3, SNX1,
KMT2A, MGAT1, CMTM6, FLJ33534, ANAPC2, MYPN, NKIRAS1, KIF4B, RAF1, SLMAP, UST, RAB3A, CBX7, BAIAP2L1, USP12, CACNG8, BCAP29, PYCARD, FZD10, PRIMPOL, ZNF709, WDR76, PPM1E, WDR54, LINC01465,
SAE1, U2AF2, L3MBTL3, LOC440600, YBX1, PPP1R3G, FUT3, MAP3K4, ZNF628, DANCR, CCDC88C, TCAF1, CNKSR3, ZNF436-AS1, NEMP2, CAHM, RREB1, DGCR11, VGLL4, PDIA4, CAPN7, NECTIN1, VNN2, DENND4A, WBP4,
FAM89A, ANKS1B, AHI1-DT, CCDC85C, PXT1, PHF10, FLVCR1, EPB41L5, SPRTN, DUSP15, DDX59, CPE, RAB33B, SYCP2L, DGAT1, SLC6A20, ARHGAP31, FAM169A, PRMT7, CNMD, UBE2S, AIP, GGCT, KIAA0319L, AQP1,
ZDHHC21, GOLM1, C1orf159, NOM1, SNORD2, USH1G, KTI12, MYCL, RRM2, EOLA1, PSMD7, POPDC1, EIF5, HS6ST1, EEF2KMT, NR2F1, RTL8B, LGALS12, MIR596, SLC37A3, CENPS-CORT, FAM227B, S1PR2, EDARADD, TCP10L,
ERO1B, OXSR1, ZFP62, EFHD2, HECTD3, ZNF204P, GRK6, SLC33A2, LANCL2, C11orf68, TMPPE, EXD3, LOC643339, FANK1, HSPBAP1, SNORD25, ATP6V1A, DMRTA2, SCRT2, BMP8B, ELMOD1, DRC8, TUBB4B, ATOH8, TMEM52B,
ALPK2, ARMC6, RNF43, C11orf21, SMARCA5, ST6GAL1, SMARCC1, CECR2, SLC9A2, CYSTM1, CR1L, ADGRG2, C14orf119, XG, SNORD55, TIGD3, DCDC1, METRN, KANK2, TSNARE1, RHBDD1, GPC5, IL5, KIFC3, ZFPM2,
SLC6A19, LOC145783, CXXC5, ZEB2, PHF2, TMEM202, ANKRD37, SRXN1, CRKL, PPP5C, RFWD3, ABCA15P, TMEM117, MIR3142, GJC1, NIPBL, NTN4, SIM1, SEC61B, TMOD2, CATSPERD, PTGES3, RNF34, HOPX, FABP2,
SYCE2, TNFRSF21, WTAP, POLR2B, RHOG, N4BP2, CYS1, ZNF467, ZEB2-AS1, PAM, PAX7, DNAAF2, SLC33A1, VSTM4, ECH1, TRIM7, INO80E, TMEM191A, UBE2G2, HSPE1-MOB4, SLC35G1, C11orf96, GATD3, GRIN2D, C17orf67,
LRRC36, FZD8, ZNF827, SEPHS2, FANCI, SMC3, PKP3, SEC11A, PTENP1, PRSS42P, TMEM121B, NADK, GDI2, DGCR6, ISYNA1, FGL2, WDR93, SIDT1, ANK3, BIRC6, EIF3B, GPC6, ITGA2, ANKRD45, PLEKHA3,
UBXN10, DIPK1A, IGDCC4, KIF19, CCDC88A, LOC100505622, EPM2AIP1, SPEN, ESYT1, COLQ, GSX1, CMIP, SERF2-C15ORF63, PDE3B, SNORA3A, SRSF1, ZNF425, TCEAL8, RMRP, ODAPH, NPAS1, ZNF280A, F2RL1, MFAP1, RAB21,
MIR1915, GPN3, AK9, MDC1, NCOA7, CFL2, GRHL3, FAM174C, TEAD4, MIR378D2, PEX6, FDXR, ZFP64, MRPS2, PAG1, IER5L, RAB42, NOX1, MIIP, FNBP1, TMEM65, MIR4457, PTDSS1, GOLGA4, SLC27A2,
ZDHHC9, NT5M, STIM2, CAPRIN2, ATR, PLEKHO1, MIR663A, RUBCNL, CLRN2, KLHL24, SSPN, CFAP210, PLEKHN1, TBC1D12, ZNF260, FNIP1, DGAT2, SDF2L1, DUSP12, UBN2, MBOAT1, TM6SF1, FADS3, AXIN2, SCARNA2
